# GOBP_SALIVA_SECRETION

Organism: Homo sapiens
Source: MSigDB 2026.2.Hs, GO biological process

saliva secretion

Members (11):
AQP1, CHRM1, CHRM3, DCANP1, FGF10, NEUROG1, OPRK1, PPP3CA, SLC4A9, STATH, TIFAB

Exact source: GO:0046541
